determination of dorsal identity
Gallus gallus, Gene Ontology annotations

Determination of the identity of part of an organism or organ where those parts are of the type that occur in the dorsal region. Identity is considered to be the aggregate of characteristics by which a structure is recognized.

Identifier: GO:0048263
Parent terms: is a dorsal/ventral pattern formation; part of determination of dorsal/ventral asymmetry
Aspect: biological process
Evidence codes: IEA electronic annotation; NAS non-traceable author statement; TAS traceable author statement

Genes annotated directly (4):
- WNT3A (Wnt family member 3A): involved in, NAS PMID:9473323; TAS PMID:9473323
- CER1 (cerberus 1, DAN family BMP antagonist): involved in, IEA
- WNT1 (Wnt family member 1): involved in, NAS PMID:9473323; TAS PMID:9473323
- GREM1 (gremlin 1, DAN family BMP antagonist): involved in, IEA
